Organism: Mus musculus
Source: miEAA, miRTarBase mature

microRNAs (5):
mmu-miR-3087-3p, mmu-miR-3110-5p, mmu-miR-3470b, mmu-miR-3473c, mmu-miR-5125

microRNA set: Zfp78
